# resistance to chemicals: normal (mercaptoethanol)

Organism: Saccharomyces cerevisiae S288C
Source: Saccharomyces Genome Database phenotype annotations

Genes whose perturbation gives this phenotype (14):
- GSR1 (Gsr1p): null, homozygous diploid PMID:16380504
- MSN4 (stress-responsive transcriptional activator MSN4): null, homozygous diploid PMID:16380504
- PHO80 (Pho80p): null, homozygous diploid PMID:16380504
- RGD1 (GTPase-activating protein RGD1): null, homozygous diploid PMID:16380504
- RLM1 (Rlm1p): null, homozygous diploid PMID:16380504
- SEC28 (coatomer subunit epsilon): null, homozygous diploid PMID:16380504
- SIL1 (Sil1p): null, homozygous diploid PMID:16380504
- SLG1 (Slg1p): null, homozygous diploid PMID:16380504
- SPC2 (signal peptidase complex subunit SPC2): null, homozygous diploid PMID:16380504
- SPF1 (ion-transporting P-type ATPase SPF1): null, homozygous diploid PMID:16380504
- SPS4 (Sps4p): null, homozygous diploid PMID:16380504
- SRC1 (Src1p): null, homozygous diploid PMID:16380504
- YMR007W (uncharacterized protein): null, homozygous diploid PMID:16380504
- YMR294W-A: null, homozygous diploid PMID:16380504

Parent terms: is a resistance to chemicals: normal
